# hydroxyacylglutathione hydrolase activity

Organism: Dictyostelium discoideum
Source: Gene Ontology annotations
Aspect: molecular function
Evidence codes: IBA biological aspect of ancestor; IEA electronic annotation; ISS sequence or structural similarity

Catalysis of the reaction: an S-(2-hydroxyacyl)glutathione + H2O = a 2-hydroxy carboxylate + glutathione + H+.

Genes annotated directly (2):
- gloB2 (beta-lactamase domain-containing protein): enables, ISS
- gloB1 (beta-lactamase domain-containing protein): enables, IEA; ISS; IBA

Identifier: GO:0004416
Parent terms: is a thiolester hydrolase activity
